PD227257
Homo sapiens, Probes & Drugs

Targets (12):
- CYP1A2 (cytochrome P450 family 1 subfamily A member 2): biochemical pActivity 6.85
- CYP2C19 (cytochrome P450 family 2 subfamily C member 19): biochemical pActivity 5.8
- CYP2C9 (cytochrome P450 family 2 subfamily C member 9): biochemical pActivity 5.6
- CYP3A4 (cytochrome P450 family 3 subfamily A member 4): biochemical pActivity 5.9
- ESR1 (estrogen receptor 1): biochemical pActivity 4.55
- FFP: biochemical pActivity 4.25
- KMT2A (lysine methyltransferase 2A): biochemical pActivity 5.35
- LMNA (lamin A/C): biochemical pActivity 4.45
- MAPT (microtubule associated protein tau): biochemical pActivity 5.07
- MEN1 (menin 1): biochemical pActivity 5.35
- NPSR1 (neuropeptide S receptor 1): biochemical pActivity 4.6
- RORC (RAR related orphan receptor C): biochemical pActivity 4.6
